Organism: Xenopus tropicalis
Source: Gene Ontology annotations
Aspect: molecular function
Evidence codes: IBA biological aspect of ancestor; IEA electronic annotation

Genes annotated directly (1):
- ethe1 (ethylmalonic encephalopathy 1): enables, IEA; IBA

GO term: sulfur dioxygenase activity
Catalysis of the reaction: S-sulfanylglutathione + O2 + H2O = sulfite + glutathione + 2 H+.
Identifier: GO:0050313
Synonyms: sulphur dioxygenase activity
Parent terms: is a oxidoreductase activity, acting on single donors with incorporation of molecular oxygen, incorporation of two atoms of oxygen
